# omegasome membrane

Organism: Sus scrofa
Source: Gene Ontology annotations
Aspect: cellular component
Evidence codes: IEA electronic annotation

Any membrane that is part of an omegasome.

Genes annotated directly (2):
- EMC6 (ER membrane protein complex subunit 6): located in, IEA
- ULK1 (unc-51 like autophagy activating kinase 1): located in, IEA

Further genes annotated to more specific terms (1):
ATG14

Identifier: GO:1903349
Parent terms: is a bounding membrane of organelle; part of omegasome
Child terms with annotated genes: extrinsic component of omegasome membrane (1)
